# regulation of mitotic metaphase/anaphase transition

Organism: Xenopus tropicalis
Source: Gene Ontology annotations
Aspect: biological process
Evidence codes: IBA biological aspect of ancestor; IEA electronic annotation

Any process that modulates the frequency, rate or extent of the cell cycle process in which a cell progresses from metaphase to anaphase during mitosis, triggered by the activation of the anaphase promoting complex by Cdc20/Sleepy homolog which results in the degradation of Securin.

Genes annotated directly (3):
- anapc4 (anaphase promoting complex subunit 4): acts upstream of or within, IEA
- cenpe (centromere protein E): acts upstream of or within, IEA
- nek6 (NIMA-related kinase 6): involved in, IBA

Further genes annotated to more specific terms (24):
- anapc11 (anaphase promoting complex subunit 11)
- anapc15 (anaphase promoting complex subunit 15)
- anapc5 (anaphase promoting complex subunit 5)
- anapc7 (anaphase promoting complex subunit 7)
- bub1 (BUB1 mitotic checkpoint serine/threonine kinase)
- bub1b (BUB1B, mitotic checkpoint serine/threonine kinase)
- bub3 (BUB3 mitotic checkpoint protein)
- cdc16 (cell division cycle 16)
- cdc23 (cell division cycle 23)
- cdk5rap2 (CDK5 regulatory subunit associated protein 2)
- cul3 (cullin 3)
- fbxo5 (F-box protein 5)
- klhl22 (kelch like family member 22)
- kntc1 (kinetochore associated 1)
- lcmt1 (leucine carboxyl methyltransferase 1)
- mad1l1 (mitotic arrest deficient 1 like 1)
- mad2l1 (mitotic arrest deficient 2 like 1)
- ndc80 (NDC80 kinetochore complex component)
- spdl1 (spindle apparatus coiled-coil protein 1)
- tex14 (testis expressed 14, intercellular bridge forming factor)
- ttk (TTK protein kinase)
- znf207 (zinc finger protein 207)
- zw10 (zw10 kinetochore protein)
- zwilch (zwilch kinetochore protein)

Identifier: GO:0030071
Parent terms: is a regulation of mitotic cell cycle phase transition; is a regulation of metaphase/anaphase transition of cell cycle
Regulates: regulates metaphase/anaphase transition of mitotic cell cycle
Child terms with annotated genes: negative regulation of mitotic metaphase/anaphase transition (14); positive regulation of mitotic metaphase/anaphase transition (6); regulation of mitotic cell cycle spindle assembly checkpoint (4)
